N-acetylglutamate synthetase deficiency
Homo sapiens, Enrichr library Rare Diseases AutoRIF ARCHS4 Predictions

Set type: genes associated with a disease
Resource: https://amp.pharm.mssm.edu/geneshot/

Genes (200):
A1CF, AADAC, ABCG5, ABCG8, ACE, ACE2, ACOX2, ACSL5, ACY1, ADH1A, ADH1C, ADH4, ADH6, AFM, AGXT, AGXT2, AKR7A3, ALB, ALDOB, AMBP, AMN, ANG, ANGPTL3, ANPEP, AOC1,
APOA4, APOA5, APOBEC1, APOC3, APOC4-APOC2, APOH, ARG1, ASGR2, BAAT, BTNL3, BTNL8, C11orf86, C1orf115, C2, C3P1, C4BPA, C6, C8A, C8B, CCL15-CCL14, CDHR2, CDHR5, CES2, CFB, CFHR2,
CFHR5, CHP2, CIDEB, CLCA1, CLRN3, CPB2, CPO, CREB3L3, CYP2C18, CYP2C8, CYP2C9, CYP2D6, CYP2E1, CYP2J2, CYP4A11, CYP4F12, CYP4F2, CYP8B1, DEFA5, DEFA6, DGAT1, DPEP1, DPYS, ENPEP, ENTPD5,
ENTPD8, EPS8L3, F11, F2, F7, F9, FABP1, FABP2, FABP6, FGA, FGB, FGL1, FMO3, FMO5, FTCD, G6PC1, GBA3, GJB1, GLYCTK, GSTA1, GUCA2A, GUCA2B, GUCY2C, GYS2, HAO1,
HAO2, HGD, HGFAC, HNF4A, HNF4G, HP, HPD, HPN, HPR, HPX, HSD17B6, INHBC, ISX, ITIH1, ITIH3, ITIH4, ITLN2, KHK, KNG1, MALRD1, MAT1A, MBL2, MEP1A, MEP1B, MISP,
MLXIPL, MOGAT2, MST1, MTARC2, MTND4P20, MTTP, MUC17, MYO1A, NAALADL1, NAT2, NHERF4, NR1H4, NR1I2, ORM1, ORM2, OTC, PAH, PBLD, PCK1, PCK2, PLA2G12B, PLG, PLS1, PON1, PRAP1,
PROC, PRODH2, PRR15L, PTPRH, RBP2, RP11-400G3.5, RP11-407N17.3, RP4-608O15.3, SAA4, SEC16B, SELENOP, SEMA4G, SERPINA1, SERPINA11, SERPINA4, SERPINC1, SERPIND1, SERPINF2, SI, SLC10A2, SLC15A1, SLC17A4, SLC22A1, SLC22A7, SLC23A1,
SLC28A1, SLC2A2, SLC38A3, SLC39A5, SLC51B, SLC5A1, SLC5A12, SLC5A9, SLC6A19, SLC7A9, SLCO1B1, TF, TM4SF5, TMEM176A, TMEM253, TMEM82, TMIGD1, UGT1A4, UGT2A3, UGT2B10, UGT2B7, UROC1, VIL1, VTN, XPNPEP2
